PMC3157269__F3
Homo sapiens, Harmonizome dataset PFOCR Pathway Figure Associations 2024

Sensing the HP-PRRSV infection by host cell (Pathway Figure Optical Character Recognition, )

Study: PMC3157269
Link: https://pfocr.wikipathways.org/figures/PMC3157269__F3.html
Set type: pathway
Association: protein-pathway associations extracted from figures in published literature
Measurement: association by literature curation

Genes (12):
ATP6V1B2, IRF3, IRF7, MYD88, NMI, SARM1, SBNO2, SOCS1, STAT1, TLR3, TLR7, TLR8
